# 1-acylglycerophosphoserine O-acyltransferase activity

Organism: Mus musculus
Source: Gene Ontology annotations
Aspect: molecular function
Evidence codes: EXP inferred from experiment; IDA direct assay; IEA electronic annotation; ISO sequence orthology; ISS sequence or structural similarity

Catalysis of the reaction:a 1-acyl-sn-glycero-3-phospho-L-serine + an acyl-CoA = a 1,2-diacyl-sn-glycero-3-phospho-L-serine + CoA.

Genes annotated directly (7):
- Mboat2 (membrane bound O-acyltransferase domain containing 2): enables, ISS; IEA; ISO
- Lpgat1 (lysophosphatidylglycerol acyltransferase 1): enables, IEA
- Agpat3 (1-acylglycerol-3-phosphate O-acyltransferase 3): enables, IEA
- Lpcat4 (lysophosphatidylcholine acyltransferase 4): enables, ISS; IEA; ISO
- Agpat5 (1-acylglycerol-3-phosphate O-acyltransferase 5): enables, IEA
- Mboat1 (membrane bound O-acyltransferase domain containing 1): enables, EXP PMID:18287005; ISS; IEA; ISO
- Lpcat3 (lysophosphatidylcholine acyltransferase 3): enables, IDA PMID:18287005; IEA; ISO

Identifier: GO:0106263
Parent terms: is a acyltransferase activity, transferring groups other than amino-acyl groups
